Organism: Homo sapiens
Source: Harmonizome dataset DisGeNET Gene-Phenotype Associations
Set type: phenotype
Association: gene-phenotype associations curated from genetic association studies
Measurement: genetic association by data aggregation from genome-wide association and other genetic association studies

Genes (22):
- IL4 (interleukin 4)
- ATP11A (ATPase phospholipid transporting 11A)
- SCNN1A (sodium channel epithelial 1 subunit alpha)
- TERT (telomerase reverse transcriptase)
- CSF2RA (colony stimulating factor 2 receptor subunit alpha)
- CSF2RB (colony stimulating factor 2 receptor subunit beta)
- GSTP1 (glutathione S-transferase pi 1)
- RTEL1 (regulator of telomere elongation helicase 1)
- SFTPA2 (surfactant protein A2)
- PARN (poly(A)-specific ribonuclease)
- DPP9 (dipeptidyl peptidase 9)
- SFTPA1 (surfactant protein A1)
- SCNN1G (sodium channel epithelial 1 subunit gamma)
- FAM13A (family with sequence similarity 13 member A)
- DSP (desmoplakin)
- SFTPC (surfactant protein C)
- ABCA3 (ATP binding cassette subfamily A member 3)
- STN1 (STN1 subunit of CST complex)
- OAS1 (2'-5'-oligoadenylate synthetase 1)
- CFTR (CF transmembrane conductance regulator)
- MUC5B (mucin 5B, oligomeric mucus/gel-forming)
- SCNN1B (sodium channel epithelial 1 subunit beta)

Set: Rales
Link: https://www.disgenet.org/browser/0/1/0/C0034642
